GO term: nerve maturation
Species: Macaca mulatta
Database: Gene Ontology annotations
Description: A developmental process, independent of morphogenetic (shape) change, that is required for a nerve to attain its fully functional state.
Identifier: GO:0021682
Parent terms: is a anatomical structure maturation; part of nerve development
Child terms with annotated genes: cranial nerve maturation (1)
Aspect: biological process
Evidence codes: IEA electronic annotation

Genes annotated directly (1):
- DAG1 (dystroglycan 1): involved in, IEA

Further genes annotated to more specific terms (1):
- NPR2 (natriuretic peptide receptor 2)
